Organism: Homo sapiens
Source: miEAA, miRWalk Pathways mature

microRNAs (71):
- hsa-let-7b-5p
- hsa-let-7c-5p
- hsa-miR-1-3p
- hsa-miR-101-3p
- hsa-miR-103a-3p
- hsa-miR-106a-5p
- hsa-miR-107
- hsa-miR-10a-5p
- hsa-miR-10b-5p
- hsa-miR-122-5p
- hsa-miR-124-3p
- hsa-miR-128-3p
- hsa-miR-129-5p
- hsa-miR-130b-5p
- hsa-miR-132-3p
- hsa-miR-141-3p
- hsa-miR-144-3p
- hsa-miR-145-5p
- hsa-miR-148b-3p
- hsa-miR-149-5p
- hsa-miR-150-5p
- hsa-miR-155-5p
- hsa-miR-15a-5p
- hsa-miR-16-5p
- hsa-miR-17-5p
- hsa-miR-181a-5p
- hsa-miR-181c-5p
- hsa-miR-183-5p
- hsa-miR-18a-3p
- hsa-miR-18a-5p
- hsa-miR-196a-5p
- hsa-miR-197-3p
- hsa-miR-199b-5p
- hsa-miR-200c-3p
- hsa-miR-206
- hsa-miR-20a-5p
- hsa-miR-21-5p
- hsa-miR-2110
- hsa-miR-222-3p
- hsa-miR-223-3p
- hsa-miR-23a-3p
- hsa-miR-23b-3p
- hsa-miR-24-3p
- hsa-miR-25-3p
- hsa-miR-26b-5p
- hsa-miR-27a-3p
- hsa-miR-27b-3p
- hsa-miR-296-3p
- hsa-miR-29c-3p
- hsa-miR-30a-5p
- hsa-miR-30b-5p
- hsa-miR-31-5p
- hsa-miR-326
- hsa-miR-335-5p
- hsa-miR-339-5p
- hsa-miR-34a-5p
- hsa-miR-34b-3p
- hsa-miR-34c-5p
- hsa-miR-375-3p
- hsa-miR-423-5p
- hsa-miR-449a
- hsa-miR-484
- hsa-miR-524-5p
- hsa-miR-562
- hsa-miR-590-3p
- hsa-miR-744-5p
- hsa-miR-769-5p
- hsa-miR-9-5p
- hsa-miR-92a-3p
- hsa-miR-93-3p
- hsa-miR-98-5p

microRNA set: P00045 Notch signaling pathway
